# Hepatic stellate cells

Organism: Homo sapiens
Source: PanglaoDB
Organ: Liver
Germ layer: Endoderm

Canonical markers (21):
TPM2, COL1A2, SPARC, HGF, TAGLN, COL3A1, ACTA2, IGFBP3, COL1A1, RBP1, CCL2, BGN, CCN1, DCN, CCN2, IGFBP7, MEG3, IGFBP6, COLEC11, MYL9, OLFML3

Other markers (25):
ADAMTS13, AGTR1, ALB, CYGB, DES, FAP, FGF10, FOXF1, GFAP, MYB, NGFR, NR1H4, PDGFRA, PNPLA3, PPARA, PPARG, RELN, RGS5, SEMA7A, SLC8A1, SYP, TIMP1, VCL, VEGFA, WT1
